# CUUUUUG

Organism: Mus musculus
Source: miEAA, miRBase Seed family mature

microRNAs (1):
- mmu-miR-129b-5p
